Set: HP_ANAL_ATRESIA
Species: Homo sapiens
Database: MSigDB 2026.2.Hs, Human Phenotype Ontology
Description: Anal atresia. Congenital absence of the anus, i.e., the opening at the bottom end of the intestinal tract. [https://orcid.org/0000-0002-0736-9199]
Exact source: HP:0002023

Members (139):
MNX1 FANCM SEC24C CHRM3 EBF3 BRCA1 CTNND1 NDUFB11 FKTN PQBP1 CEP120 SALL1 RAD51 CCNQ CDC45 FANCC RECQL4 XRCC2 KMT2C ALDH3A2 DACT1 KAT6B TBX3 HPS6 DPYSL5
PIGO BRCA2 DCHS1 FANCB LARGE1 TBC1D23 ABL1 MKKS SPINT2 MAMLD1 GPC3 GDF6 UPB1 FGFR2 EHMT1 MYCN FKRP HIRA FANCL TBXT TBX4 RNU12 UFD1 WNT3 MKS1
EMC1 EXTL3 DYNC2H1 ERCC4 FANCE FOXF1 AR JMJD1C RREB1 TCTN3 TBX1 WNT7A CHD7 NAA10 FRAS1 HSPA9 DPYS SALL4 FANCA POMT2 TNRC6B FANCG DYNC2I2 HOXD13 AMER1
FANCI PPP2R3C UBE2T WDR35 TWIST1 GRIP1 B3GLCT USP9X CCDC22 IFT80 PALB2 FANCD2 VANGL1 MID1 KIF7 KDM6A THOC6 BCOR RIPK4 LRRC8C GDF3 MAD2L2 PAN2 RAB34 COX7B
SLX4 AMOTL1 MEOX1 SIN3A NBN TWIST2 FREM2 ARVCF MED16 CDH1 UBR1 HCCS VPS35L NIPBL GP1BB ZIC3 PITX2 POMT1 INTU COMT DYNC2I1 WASHC5 KMT2D GLI3 PIGN
CACHD1 SCAF4 RSPO2 RAD51C CAPN15 FANCF BRIP1 LONP1 WBP4 FUZ EPCAM FAAP100 RFWD3 MED12
